microRNA set: carbohydrate derivative binding (GO:0097367)
Species: Mus musculus
Database: miEAA, GO Annotations indirect mature

microRNAs (1):
- mmu-miR-155-5p
